Organism: Mus musculus
Source: Alliance of Genome Resources disease annotations
Evidence codes: IEA electronic annotation

Associated genes (1):
- Dhx38 (DEAH-box helicase 38): implicated via orthology, IEA based on DHX38 (Hsa)

Disease: retinitis pigmentosa 84
A retinitis pigmentosa characterized by onset of night blindness between ages 3 and 4 years and complete blindness as early as age 7 that has material basis in homozygous or compound heterozygous mutation in the DHX38 gene on chromosome 16q22.2.
Identifier: DOID:0112141
Synonyms: DHX38-RELATED CONDITION; RP84
Parent terms: is a autosomal recessive disease; is a retinitis pigmentosa
